iModulon: Purine iModulon
Species: Sulfolobus acidocaldarius DSM 639
Database: iModulonDB, dataset modulome
Category: Amino Acid & Nucleotide Biosynthesis
Method: independent component analysis of an RNA expression compendium
Expression variance explained: 2.80%

Member genes:
- purT (SACI_RS01035): formate-dependent phosphoribosylglycinamide formyltransferase [Nucleotide transport and metabolism]
- guaA_1 (SACI_RS02020): 7-cyano-7-deazaguanine synthase [Nucleotide transport and metabolism]
- SACI_RS03510: hypothetical protein
- purC (SACI_RS07670): phosphoribosylaminoimidazolesuccinocarboxamide synthase [Nucleotide transport and metabolism]
- purS (SACI_RS07675): phosphoribosylformylglycinamidine synthase subunit PurS [Nucleotide transport and metabolism]
- purQ (SACI_RS07680): phosphoribosylformylglycinamidine synthase I [Nucleotide transport and metabolism]
- purL (SACI_RS07685): phosphoribosylformylglycinamidine synthase subunit PurL [Nucleotide transport and metabolism]
- purF-1 (SACI_RS07690): amidophosphoribosyltransferase [Nucleotide transport and metabolism]
- purF-2 (SACI_RS07695): amidophosphoribosyltransferase [Nucleotide transport and metabolism]
- purD (SACI_RS07700): phosphoribosylamine--glycine ligase [Nucleotide transport and metabolism]
- purM (SACI_RS07705): phosphoribosylformylglycinamidine cyclo-ligase [Nucleotide transport and metabolism]
- adeQ (SACI_RS08125): Xanthine/uracil/vitamin C permease of the AzgA family, NCS2 family permease [Nucleotide transport and metabolism]
- SACI_RS11740: hypothetical protein
